# ovarian disease

Organism: Saccharomyces cerevisiae S288C
Source: Alliance of Genome Resources disease annotations
Evidence codes: IEA electronic annotation

A female reproductive system disease that is located in the ovary.

Associated genes (22):
- PDE2 (3',5'-cyclic-nucleotide phosphodiesterase PDE2): marker via orthology, IEA based on Pde4d (Rno)
- PBS2 (mitogen-activated protein kinase kinase PBS2): implicated via orthology, IEA based on MAP2K1 (Hsa), MAP2K2 (Hsa) | marker via orthology, IEA based on Map2k1 (Rno)
- CAK1 (cyclin-dependent protein kinase-activating kinase CAK1): marker via orthology, IEA based on CDK4 (Hsa)
- NPL3 (mRNA-binding protein NPL3): marker via orthology, IEA based on SRSF1 (Hsa)
- CLA4 (serine/threonine protein kinase CLA4): implicated via orthology, IEA based on PAK1 (Hsa)
- AQY1 (Aqy1p): marker via orthology, IEA based on Aqp5 (Rno)
- CCC2 (Cu(2+)-transporting P-type ATPase CCC2): marker via orthology, IEA based on ATP7B (Hsa)
- DUN1 (serine/threonine protein kinase DUN1): implicated via orthology, IEA based on CHEK2 (Hsa)
- PHB1 (prohibitin subunit PHB1): implicated via orthology, IEA based on PHB1 (Hsa)
- MRK1 (putative serine/threonine protein kinase MRK1): marker via orthology, IEA based on GSK3B (Hsa)
- HNT2 (bis(5'-adenosyl)-triphosphatase): implicated via orthology, IEA based on FHIT (Hsa)
- RAD3 (TFIIH/NER complex ATP-dependent 5'-3' DNA helicase subunit RAD3): implicated via orthology, IEA based on ERCC2 (Hsa)
- EST2 (telomerase reverse transcriptase): marker via orthology, IEA based on TERT (Hsa)
- RPD3 (histone deacetylase RPD3): marker via orthology, IEA based on HDAC1 (Hsa), HDAC2 (Hsa)
- TOP2 (DNA topoisomerase 2): marker via orthology, IEA based on TOP2A (Hsa)
- MSH2 (mismatch repair ATPase MSH2): marker via orthology, IEA based on MSH2 (Hsa)
- CDC28 (cyclin-dependent serine/threonine-protein kinase CDC28): implicated via orthology, IEA based on CDK2 (Hsa) | marker via orthology, IEA based on CDK2 (Hsa)
- STE20 (mitogen-activated protein kinase kinase kinase kinase STE20): implicated via orthology, IEA based on PAK1 (Hsa)
- STE7 (mitogen-activated protein kinase kinase STE7): marker via orthology, IEA based on Map2k1 (Rno) | implicated via orthology, IEA based on MAP2K1 (Hsa), MAP2K2 (Hsa)
- PAT1 (deadenylation-dependent mRNA-decapping factor PAT1): implicated via orthology, IEA based on Patl2 (Mmu)
- RIM11 (serine/threonine protein kinase RIM11): marker via orthology, IEA based on GSK3B (Hsa)
- SKM1 (putative serine/threonine protein kinase SKM1): implicated via orthology, IEA based on PAK1 (Hsa)

Further genes annotated to more specific terms (88):
- ALA1 (alanine--tRNA ligase)
- ARA1 (D-arabinose 1-dehydrogenase (NAD(P)(+)) ARA1)
- ATP2 (F1F0 ATP synthase subunit beta)
- BCY1 (cAMP-dependent protein kinase regulatory subunit BCY1)
- BI2 (cytochrome b mRNA maturase bI2)
- BI3 (cytochrome b mRNA maturase bI3)
- BI4 (intron-encoded RNA maturase bI4)
- BNI1 (formin BNI1)
- CDC48 (AAA family ATPase CDC48)
- CDC5 (polo kinase CDC5)
- CLB1 (B-type cyclin CLB1)
- CLB2 (B-type cyclin CLB2)
- CLB3 (B-type cyclin CLB3)
- CLB4 (B-type cyclin CLB4)
- CLB5 (B-type cyclin CLB5)
- CLB6 (B-type cyclin CLB6)
- COB (cytochrome b)
- COX15 (Cox15p)
- CTS2 (putative chitinase)
- CYS4 (cystathionine beta-synthase CYS4)
- DIS3 (exosome catalytic subunit DIS3)
- ERG27 (3-keto-steroid reductase)
- EXO1 (Rad2 family nuclease EXO1)
- FSH1 (putative serine hydrolase)
- FSH2 (putative serine hydrolase)
- FSH3 (putative serine hydrolase)
- GCD1 (translation initiation factor eIF2B subunit gamma)
- GCD2 (translation initiation factor eIF2B subunit delta)
- GCD6 (translation initiation factor eIF2B catalytic subunit epsilon)
- GCD7 (translation initiation factor eIF2B subunit beta)
- GCN3 (translation initiation factor eIF2B subunit alpha)
- GCY1 (glycerol 2-dehydrogenase (NADP(+)) GCY1)
- GTT2 (glutathione transferase GTT2)
- HCM1 (Hcm1p)
- HFM1 (DNA helicase)
- HMG1 (hydroxymethylglutaryl-CoA reductase (NADPH) HMG1)
- HMG2 (hydroxymethylglutaryl-CoA reductase (NADPH) HMG2)
- HOP2 (Hop2p)
- HOS2 (histone deacetylase HOS2)
- IPL1 (aurora kinase)
- IRR1 (cohesin subunit IRR1)
- MGT1 (methylated-DNA--protein-cysteine methyltransferase)
- MIP1 (DNA-directed DNA polymerase gamma MIP1)
- MLH1 (mismatch repair ATPase MLH1)
- MPH1 (3'-5' DNA helicase)
- MRE11 (MRX complex nuclease subunit)
- MSH4 (MutS family protein MSH4)
- MSH5 (MutS family protein MSH5)
- MSH6 (mismatch repair ATPase MSH6)
- MSN5 (karyopherin MSN5)
- NMA111 (Nma111p)
- NUP84 (Nup84p)
- OGG1 (8-oxoguanine glycosylase OGG1)
- PFS2 (cleavage polyadenylation factor subunit PFS2)
- PKC1 (protein kinase C)
- PMS1 (ATP-binding mismatch repair protein)
- POL2 (DNA polymerase epsilon catalytic subunit)
- RAD10 (DNA repair protein RAD10)
- RAD26 (DNA-dependent ATPase RAD26)
- RAD51 (recombinase RAD51)
- RAS1 (Ras family GTPase RAS1)
- RAS2 (Ras family GTPase RAS2)
- RHO1 (Rho family GTPase RHO1)
- RMI1 (Rmi1p)
- RPC25 (DNA-directed RNA polymerase III subunit RPC25)
- RRP6 (exosome nuclease subunit RRP6)
- SCH9 (serine/threonine protein kinase SCH9)
- SHM1 (glycine hydroxymethyltransferase SHM1)
- SHM2 (glycine hydroxymethyltransferase SHM2)
- SOD2 (superoxide dismutase SOD2)
- SRV2 (adenylate cyclase-binding protein)
- STE6 (ATP-binding cassette a-factor transporter STE6)
- STP22 (ubiquitin-binding ESCRT-I subunit protein STP22)
- SWT21 (Swt21p)
- TEF1 (translation elongation factor EF-1 alpha)
- TEF2 (translation elongation factor EF-1 alpha)
- TEP1 (putative phosphatidylinositol-3,4,5-trisphosphate 3-phosphatase)
- TFS1 (Tfs1p)
- TRE2 (putative zinc metalloprotease)
- TUB2 (beta-tubulin)
- UBC9 (E2 SUMO-conjugating protein UBC9)
- UBP10 (ubiquitin-specific protease UBP10)
- VPS70 (putative zinc metalloprotease)
- YLR179C (uncharacterized protein)
- YNK1 (nucleoside diphosphate kinase)
- YPK1 (serine/threonine protein kinase YPK1)
- YPK2 (putative protein kinase YPK2)
- YPR1 (trifunctional aldehyde reductase/carbonyl reductase (NADPH)/glucose 1-dehydrogenase (NADP(+)) YPR1)

Identifier: DOID:1100
Synonyms: ovarian diseases
Parent terms: is a gonadal disease; is a Adnexal Diseases
Child terms with annotated genes: leukoencephalopathy with vanishing white matter (5); progressive leukoencephalopathy with ovarian failure (1); ovarian dysfunction (11); ovarian cyst (7); Ovarian Neoplasms (62); Primary Ovarian Failure (24)
